GNG7 (Homo sapiens): relations recorded in curated interaction databases

GNG7 interacts with ACP6 (IntAct/BioGRID) [PMID 16169070]; CD81 (BioGRID) [PMID 30024968]; CENPM (BioGRID) [PMID 33961781]; FYTTD1 (BioGRID) [PMID 26186194]; GNAI1 (IntAct/BioGRID) [PMID 26186194, 28514442, 33961781]; GNAI2 (IntAct/BioGRID) [PMID 26186194, 28514442, 33961781]; GNAI3 (IntAct/BioGRID) [PMID 26186194, 28514442, 33961781]; GNB1 (BioGRID) [PMID 8636150, 12782285, 16301321, 19168127, 28087732, 33961781 and 1 more]; GNB2 (BioGRID) [PMID 8636150, 19168127, 19376773]; GNB3 (BioGRID) [PMID 8636150, 19168127]; GNB4 (BioGRID) [PMID 8636150, 12782285]; GNB5 (IntAct/BioGRID) [PMID 8636150, 25241761]; GORASP2 (IntAct/BioGRID) [PMID 32296183]; KCTD2 (BioGRID) [PMID 34342229]; KCTD5 (BioGRID) [PMID 34342229]; MPP3 (IntAct/BioGRID) [PMID 16169070]; NUFIP1 (IntAct/BioGRID) [PMID 28514442]; SLC25A41 (IntAct/BioGRID) [PMID 26186194, 28514442, 33961781].
GNG7 is in a complex with GNAI1 (CORUM) [PMID 25733868]; GNAS (CORUM) [PMID 25733868]; GNB1 (CORUM) [PMID 25733868]; GNB2 (CORUM) [PMID 25733868]; GNB3 (CORUM) [PMID 25733868]; GNB4 (CORUM) [PMID 25733868]; GNB5 (CORUM) [PMID 25733868].